# cysteine-type deubiquitinase activity

Organism: Candida dubliniensis CD36
Source: Gene Ontology annotations
Aspect: molecular function
Evidence codes: IEA electronic annotation

An thiol-dependent isopeptidase activity that cleaves ubiquitin from a target protein to which it is conjugated.

Genes annotated directly: enables, IEA (4):
- CD36_01900 (putative ubiquitin-specific protease)
- CD36_22750 (uncharacterized protein)
- CD36_73520 (putative ubiquitin carboxyl hydrolase)
- YUH2 (Yuh2p)

Identifier: GO:0004843
Synonyms: thiol-dependent deubiquitinase; thiol-dependent ubiquitin-specific protease activity; thiol-dependent ubiquitinyl hydrolase activity
Parent terms: is a cysteine-type peptidase activity; is a deubiquitinase activity
